loss of dopaminergic neurons
Mus musculus, Mouse Genome Informatics, Mammalian Phenotype annotations of single-gene genotypes

loss of the neurons that utilize dopamine as a neurotransmitter, commonly due to an apoptotic event

Identifier: MP:0003244
Parent terms: is a abnormal dopaminergic neuron morphology

Genes whose perturbation gives this phenotype (15):
- Slc6a3 (solute carrier family 6 (neurotransmitter transporter, dopamine), member 3): Slc6a3<tm2(HBEGF)Rpa>/Slc6a3<+> PMID:25068655
- Id2 (inhibitor of DNA binding 2): Id2<tm1Mcha>/Id2<tm1Mcha> PMID:19109490
- Park7 (Parkinson disease (autosomal recessive, early onset) 7): Park7<tm1Dsp>/Park7<tm1Dsp> PMID:23019375
- Tmem175 (transmembrane protein 175): Tmem175<em1Dren>/Tmem175<em1Dren> PMID:33505021; Tmem175<em1Dren>/Tmem175<+> PMID:33505021
- Nr4a2 (nuclear receptor subfamily 4, group A, member 2): Nr4a2<tm1Tpe>/Nr4a2<tm1Tpe> PMID:9092472; Nr4a2<tm1Niko>/Nr4a2<tm1Niko> PMID:9608532
- Tgfb3 (transforming growth factor, beta 3): Tgfb3<tm1Doe>/Tgfb3<tm1Doe> PMID:17159989
- Minar2 (membrane integral NOTCH2 associated receptor 2): Minar2<tm1b(KOMP)Wtsi>/Minar2<tm1b(KOMP)Wtsi> PMID:32954300
- Pitx3 (paired-like homeodomain transcription factor 3): Pitx3<ak>/Pitx3<ak> PMID:12829322; Pitx3<tm1Mli>/Pitx3<tm1Mli> PMID:15950611; Pitx3<tm1.1Jdr>/Pitx3<tm1.1Jdr> PMID:17540357
- Grn (granulin): Grn<tm1.1Far>/Grn<tm1.1Far> PMID:23041626
- Gfra1 (glial cell line derived neurotrophic factor family receptor alpha 1): Gfra1<tm1Rosl>/Gfra1<tm1Rosl> PMID:9697851
- 2310039L15Rik (RIKEN cDNA 2310039L15 gene): 2310039L15Rik<Tg(Prnp-SNCA*A53T)23Mkle>/2310039L15Rik<+> PMID:31237944
- Mir425 (microRNA 425): Mir425<em1Nju>/Mir425<+> PMID:31383850
- Pgam5 (phosphoglycerate mutase family member 5): Pgam5<tm1a(EUCOMM)Wtsi>/Pgam5<tm1a(EUCOMM)Wtsi> PMID:25222142
- Prkn (parkin RBR E3 ubiquitin protein ligase): Prkn<tm1Roo>/Prkn<tm1Roo> PMID:17623040
- Vps35 (VPS35 retromer complex component): Vps35<Gt(RRK261)Byg>/Vps35<+> PMID:26203154
